Organism: Homo sapiens
Source: Harmonizome dataset DisGeNET Gene-Disease Associations
Set type: disease
Association: gene-disease associations curated from genetic association studies
Measurement: genetic association by data aggregation from genome-wide association and other genetic association studies

Genes (17):
- CEACAM5 (CEA cell adhesion molecule 5)
- KRAS (KRas proto-oncogene, GTPase)
- BRAF (B-Raf proto-oncogene, serine/threonine kinase)
- ALK (ALK receptor tyrosine kinase)
- PELP1 (proline, glutamate and leucine rich protein 1)
- TP53 (tumor protein p53)
- PSG2 (pregnancy specific beta-1-glycoprotein 2)
- PIK3CA (phosphatidylinositol-4,5-bisphosphate 3-kinase catalytic subunit alpha)
- PGP (phosphoglycolate phosphatase)
- CEACAM7 (CEA cell adhesion molecule 7)
- BRCA1 (BRCA1 DNA repair associated)
- ERBB2 (erb-b2 receptor tyrosine kinase 2)
- CXCL12 (C-X-C motif chemokine ligand 12)
- CXCR4 (C-X-C motif chemokine receptor 4)
- SPINT2 (serine peptidase inhibitor, Kunitz type 2)
- CEACAM3 (CEA cell adhesion molecule 3)
- ATN1 (atrophin 1)

Set: Secondary Malignant Neoplasm Of Ovary
Link: https://www.disgenet.org/browser/0/1/0/C3647143
